Organism: Homo sapiens
Source: Gene Ontology annotations
Aspect: molecular function
Evidence codes: IDA direct assay; IEA electronic annotation; ISS sequence or structural similarity

Genes annotated directly (5):
- SLC38A4 (solute carrier family 38 member 4): enables, IDA PMID:11342143; IDA PMID:11414754; IDA PMID:19015196; IEA
- SLC38A3 (solute carrier family 38 member 3): enables, ISS; IEA
- SLC38A2 (solute carrier family 38 member 2): enables, IDA PMID:10930503; IEA
- SLC6A15 (solute carrier family 6 member 15): enables, IDA PMID:16226721; IEA
- SLC38A1 (solute carrier family 38 member 1): enables, ISS; IEA

Further genes annotated to more specific terms (5):
SLC38A7, SLC6A5, SLC6A17, SLC6A9, SLC6A19

GO term: neutral L-amino acid:sodium symporter activity
Enables the transfer of a solute or solutes from one side of a membrane to the other according to the reaction: neutral L-amino acid(out) + Na+(out) = neutral L-amino acid(in) + Na+(in).
Identifier: GO:0005295
Synonyms: neutral amino acid:sodium symporter activity
Parent terms: is a amino acid:sodium symporter activity; is a neutral L-amino acid transmembrane transporter activity
Child terms with annotated genes: glycine:sodium symporter activity (7); L-asparagine:sodium symporter activity (5); L-glutamine:sodium symporter activity (1)
